Relations of Homo sapiens GGN in curated interaction databases, through Pathway Commons

GGN interacts with ABI2 (IntAct/BioGRID) [PMID 32296183]; BAG3 (IntAct/BioGRID) [PMID 32296183]; BCAS1 (BioGRID) [PMID 33961781]; BRCA1 (BioGRID) [PMID 22990118]; CALM1 (BioGRID) [PMID 16512683]; CALM2 (BioGRID) [PMID 16512683]; CALM3 (BioGRID) [PMID 16512683]; CYSRT1 (IntAct/BioGRID) [PMID 32296183]; DCAF5 (BioGRID) [PMID 33961781]; ECT2 (BioGRID) [PMID 22990118]; FANCL (HPRD) [PMID 12574169]; GGNBP2 (HPRD) [PMID 15642376]; GOLGA2 (IntAct/BioGRID) [PMID 32296183]; GRB2 (IntAct/BioGRID) [PMID 32296183]; HCCS (BioGRID) [PMID 33961781]; HOMER3 (IntAct/BioGRID) [PMID 32296183]; HSF2BP (IntAct/BioGRID) [PMID 32296183]; KRT40 (IntAct/BioGRID) [PMID 25416956]; KRTAP2-3 (BioGRID) [PMID 32296183]; KRTAP2-4 (IntAct/BioGRID) [PMID 32296183]; KRTAP5-9 (IntAct/BioGRID) [PMID 32296183]; MTUS2 (IntAct/BioGRID) [PMID 32296183]; NCK2 (IntAct/BioGRID) [PMID 32296183]; OAZ3 (HPRD) [PMID 15642376]; OSTF1 (BioGRID) [PMID 32296183].
GGN interacts with RACK1 (IntAct/BioGRID) [PMID 32296183]; SH3KBP1 (IntAct/BioGRID) [PMID 32296183]; SH3RF1 (BioGRID) [PMID 32296183]; WWP2 (IntAct/BioGRID) [PMID 32296183]; ZMYND19 (IntAct/BioGRID) [PMID 32296183].